Gene set: BL2394 (CDT1)
Species: Homo sapiens
Database: Harmonizome dataset NURSA Protein Complexes
Set type: protein complex
Association: protein-protein complex associations by identification of protein in complex recovered using IP-MS
Measurement: protein complex by immuno-precipitation followed by mass spectrometry

Genes (240):
ACTB ACTC1 AHNAK AKAP13 ANLN API5 ARHGEF1 ARHGEF2 ATN1 BHLHE40 C4B CALM1 CBR1 CBX8 CCAR2 CCT2 CCT3 CCT5 CCT6A CDT1 CEP170 CHD8 CHTF18 CKAP5 CLASP1
CLASP2 CLTCL1 CNOT1 CNOT11 CNOT12 CNOT2 CNOT3 CNOT7 COPB1 COPG1 COPZ1 CREB5 CSE1L CST1 CSTA CTNND1 DCD DDB1 DDIT4 DDX17 DDX19A DDX39A DDX3Y DDX46 DDX5
DDX52 DHX9 DIAPH3 DLAT DMAP1 DNM2 DNM3 DOCK6 DOCK7 DSP DYNC1H1 EEF1A1 EEF1A2 EEF1D EFTUD2 EIF4A1 EIF4A2 EIF4A3 EIF4G1 ELAVL1 ELF1 EPRS1 ETS2 ETV6 EXOSC9
FAM76B FASN FHL3 FLYWCH2 GAPDH GATAD2B GCFC2 GCN1 GMNN GTF2I GTF3C1 GTF3C2 GTF3C3 GTSE1 H2AC8 HCFC1 HDAC1 HDLBP HLTF HNRNPK HNRNPLL HNRNPM HNRNPU HRNR HSP90AA1
HSP90AB1 HSP90B1 HSPA1B HSPA1L HSPA2 HSPA5 HSPA6 HSPA8 HSPB1 IARS1 IGFBP3 ILF3 IPO5 IQGAP1 JUND JUP KDM1A KHDRBS1 KIF14 KIF23 KIF2C KIFC1 KPNA1 KPNB1 LARS1
LAS1L LMNA LRCH1 LYZ MAD1L1 MAGED2 MARS1 MATR3 MKI67 MLH1 MSH2 MSH6 MTA2 MTCL1 MYH9 NELFA NELFB NELFCD NFATC2 NFATC2IP NIBAN2 NOLC1 NPM1 NUCLEOLIN NUMA1
NUP58 ORC6 PARP1 PATL1 PCBP1 PCBP2 PCBP3 PCMT1 PDS5A PIP PLEKHH3 PLOD2 PMS2 PNO1 PPP1R10 PRDX1 PTBP1 PUM1 RAB1B RACGAP1 RAD50 RANGAP1 RARS1 RAVER1 RBM15
RBM39 RERE RFC1 RFC2 RFC3 RFC4 RFC5 RFX5 RIC8B RIF1 RIN1 RPL11 RPL13 RPL19 RPL30 RPL7 RPL7A RPLP0 RPLP1 RPLP2 RPS27A RPS3 RPS8 RRM2 RTF1
RUVBL1 RUVBL2 RXRB S100A9 SCAF4 SCAF8 SEPTIN2 SEPTIN9 SFPQ SMC4 SMR3B SP1 SRP14 SRRM2 SYMPK TANC1 TARDBP TLE3 TMPO TNPO2 TOP2A TPR TPX2 TRIM28 TRIP13
TUBA1B TUBA1C TUBA3E TUBB TUBB2A TUBB4B TUBB6 TUBB7P UBA52 USO1 VIM WDR5 WRNIP1 XPO1 ZC3H12C
